# Golgi cisterna (GO:0031985)

Organism: Rattus norvegicus
Source: miEAA, GO Annotations indirect mature

microRNAs (2):
rno-miR-1-3p, rno-miR-290
